# FOXP1 (forkhead box P1) (part 2 of 4)

Organism: Homo sapiens
Source: UniBind robust binding sites
Method: ChIP-seq peaks with a well-placed motif match, within 1000 bases of a transcription start site; from most of the collection's experiments

Genes with a site, most supported first, continued:
ENSG00000224616, S1PR1, LINC01307, RNU6-965P, VAV3, MIR7852, AL356488.2, SCARNA2, SARS1, PSRC1, PSMA5, ATXN7L2, GNAI3, ENSG00000290117, GNAT2, AL450468.2, CSF1, AHCYL1, STRIP1, LOC105378895, CD53, LRIF1, AL360270.3, CHI3L2, DDX20,
LOC101928718, KCND3, WNT2B, RNU7-70P, SLC16A1, ENSG00000226419, PHTF1, OLFML3, BCAS2, SIKE1, ENSG00000233730, MAB21L3, AL136376.1, TENT5C, TENT5C-DT, WDR3, GDAP2, ENSG00000187481, PHGDH, HMGCS2, RNVU1-19, AC253572.2, POLR3C, RNF115, ENSG00000244619,
PEX11B, GNRHR2, LOC124904613, ENSG00000287978, LOC124904634, BCL9, RNVU1-21, MIR5087, RNVU1-2, MIR6077, H2AC20, H2BC21, MTMR11, VPS45, ENSG00000285184, CA14, APH1A, MRPS21, RPRD2, TARS2, ENSG00000203804, RN7SL473P, RN7SL600P, ENSG00000253047, ENSA,
ARNT, LYSMD1, ENSG00000163156, VPS72, PIP5K1A, ZNF687, ZNF687-AS1, PI4KB, AL391069.3, SELENBP1, POGZ, SNX27, THEM5, THEM4, AL450992.3, ENSG00000234262, ENSG00000238279, S100A16, S100A1, S100A13, AL358472.3, RAB13, ENSG00000285641, NUP210L, HAX1,
IL6R, ADAR, SHC1, DPM3, TRIM46, KRTCAP2, THBS3, MTX1, GBA1, CLK2, RNU6-106P, GON4L, LOC124904686, KHDC4, RXFP4, LOC105371729, SSR2, SEMA4A, RHBG, MIR9-1HG, MEF2D, ENSG00000289593, BCAN-AS2, HDGF, PRCC,
AL138900.1, VDAC1P9, PYHIN1, CFAP45, MIR4259, ENSG00000287040, LINC01133, DCAF8, DCAF8-DT, SLAMF6, AL121985.1, LY9, F11R, USF1, ENSG00000289121, ENSG00000228917, B4GALT3, NDUFS2, SDHC, CFAP126, ENSG00000288670, FCGR2A, PBX1-AS1, LRRC52-AS1, AL356441.1,
AL358115.1, TADA1, MAEL, ILDR2, POU2F1, ADCY10, DCAF6, RPL34P1, ENSG00000227722, LOC101928565, AL031726.2, SLC19A2, Z99572.1, SELL, Z97200.1, SRP14P4, VAMP4, METTL13, DNM3, RNU6-693P, FASLG, Z97198.1, KLHL20, SERPINC1, RABGAP1L-DT,
ENSG00000289425, MRPS14, TNR, COP1, ENSG00000236021, ENSG00000224968, CRYZL2P-SEC16B, C1orf220, ANGPTL1, SOAT1, ENSG00000230124, XPR1, STX6, IER5, ENSG00000289589, DHX9, ENSG00000287808, AL354953.1, EDEM3, NIBAN1, SWT1, TRMT1L, IVNS1ABP, GS1-204I12.4, ODR4,
RGS13, GLRX2, ENSG00000227240, CFHR4, ASPM, LHX9, NEK7, LOC124904478, NR5A2, LINC00862, ZNF281, AC104461.1, KIF14, RPL34P6, INAVA, ASCL5, LAD1, AC119427.1, MIR5191, ENSG00000235121, RNPEP, PTPN7, RABIF, ADIPOR1, CYB5R1,
BTG2, BTG2-DT, ATP2B4, ZC3H11A, ZBED6, LOC105371689, LINC00303, SOX13, PIK3C2B, RBBP5, DSTYK, ELK4, RAB29, AVPR1B-DT, RASSF5, FCMR, C4BPB, C4BPA, CD46, LOC124904503, ENSG00000283952, SLC30A1, AL356310.1, AC096637.1, RN7SKP98,
PPP2R5A, LINC02608, RPL23AP18, AC092803.1, AC092803.4, FLVCR1, FLVCR1-DT, AL592402.1, PROX1, PROX1-AS1, AL606537.1, SMYD2, SLC30A10, EPRS1, ENSG00000270708, RAB3GAP2, HLX-AS1, NDUFB1P2, TP53BP2, ENSG00000288999, DEGS1, NVL, WDR26, LBR, LOC102723834,
SRP9, EPHX1, SDE2, ENSG00000289341, ENSG00000272562, ENSG00000234478, MIXL1, ITPKB, COQ8A, CDC42BPA, JMJD4, SNAP47, ENSG00000224566, IBA57-DT, RNA5S6, LOC124900442, ENSG00000271399, RAB4A-AS1, ENSG00000288862, URB2, TAF5L, SLC35F3, AL355472.2, COA6, COA6-AS1,
AL161640.2, ENSG00000289377, LOC124904559, B3GALNT2, LYST, NID1, MTR, CHRM3, FMN2, ENSG00000238085, MIR3123, RPL36P6, CHML, ENSG00000272865, ZBTB18, ENSG00000279774, ADSS2, ENSG00000232059, COX20, BX323046.2, HNRNPU, BX323046.1, DRC8, ENSG00000272195, CHCHD4P5,
RNU6-1283P, SCCPDH, ENSG00000227953, ZNF670-ZNF695, ZNF670, OR13G1, ZMYND11, DIP2C-AS2, DIP2C-AS1, IDI1, AL731533.1, PITRM1, ENSG00000289994, ENSG00000229672, AL513303.1, MANCR, U8, AKR1C3, LOC124900291, AKR1C4, ENSG00000288922, LOC105376380, ENSG00000242147, ASB13, FBH1,
ANKRD16, RPL32P23, LINC02649, ENSG00000289934, ENSG00000230121, ITIH2, AL390294.1, CELF2, ENSG00000230322, UPF2, OPTN, CCDC3, ENSG00000289266, MCM10, PHYH, AL355870.1, BEND7, ENSG00000227175, ENSG00000229751, FAM107B, RPSAP7, SUV39H2, ENSG00000272853, DCLRE1C, RPP38,
RPP38-DT, MINDY3, ST8SIA6-AS1, STAM, STAM-DT, ENSG00000235020, MIR1915, RNU6-306P, AL158211.2, AL158211.4, AL158211.3, OTUD1, AL512603.2, ENKUR, APBB1IP, ABI1, ENSG00000215409, AL355501.1, ENSG00000282996, RNA5SP308, JCAD, MTPAP, MAP3K8, ENSG00000289874, AL590068.1,
ENSG00000289412, HMGB1P7, ARHGAP12, PARD3, AL117336.1, ZNF248, ZNF25, ZNF25-DT, ZNF33A, ENSG00000290535, SEPTIN7P9, ZNF37BP, BMS1, SNORD3J, AL450326.3, DEPP1, CEP164P1, ZFAND4, PARGP1, TIMM23, MSMB, ENSG00000289636, GLUD1P2, BMS1P1, FAM170B,
TIMM23B-AGAP6, TIMM23B, PARG, ASAH2, A1CF, DKK1, PRKG1-AS1, LOC105378305, MBL2, ENSG00000227121, ZWINT, LOC124902546, IPMK, CISD1, UBE2D1, TFAM, BICC1, FAM13C, CCDC6, RHOBTB1, LINC00845, ENSG00000289834, NRBF2, JMJD1C, ENSG00000224412,
ENSG00000235489, CTNNA3, RNU6-1250P, AL133551.1, ENSG00000221184, KIFBP, SUPV3L1, HKDC1, SAR1A, NODAL, UNC5B, LOC105378353, CDH23, ENSG00000289592, AC022392.1, ASCC1, ANAPC16, DDIT4, DDIT4-AS1, DNAJB12, MICU1, PLA2G12B, ENSG00000227382, DNAJC9, DNAJC9-AS1,
ANXA7, USP54, AC022400.4, BMS1P4-AGAP5, GLUD1P3, BMS1P4, ENSG00000290737, VCL, ADK, AP3M1, KAT6B, SAMD8, VDAC2, ZNF503-AS1, AL731568.1, RN7SL284P, AL583852.1, PPIF, DYDC2, PRXL2A, SH2D4B, GHITM, LINC00858, ENSG00000278333, WAPL,
WAPL-DT, OPN4, ENSG00000289258, BMPR1A, AC067750.1, SHLD2, GLUD1, ATAD1, CFL1P1, LOC105378415, FAS, ACTA2, ENSG00000275693, IFIT3, IFIT1, PANK1, PANK1-AS1, KIF20B, AL157400.3, ENSG00000280560, ANKRD1, TNKS2, TNKS2-DT, FGFBP3, BTAF1,
KIF11, RPL11P4, RN7SL644P, EXOC6, FRA10AC1, AL139124.1, ENSG00000276490, PDLIM1, ZNF518A, AC021037.1, BLNK, ARHGAP19, ENSG00000237169, FRAT1, FRAT2, ENSG00000225850, RRP12, PGAM1, UBTD1, HOGA1, ENSG00000249967, ZFYVE27, LOXL4, ENTPD7, AL133353.1,
DNMBP-AS1, CPN1, CWF19L1, BLOC1S2, OLMALINC, ENSG00000289301, LZTS2, SFXN3, BTRC, ACTR1A, ENSG00000166272, ENSG00000213061, PTGES3P4, BORCS7, ENSG00000270316, AL358790.1, CNNM2, LOC107984265, PCGF6, PDCD11, ATP5MK, NEURL1-AS1, SLK, ENSG00000289744, LOC102724351,
SFR1, GSTO1, ITPRIP, ADD3, ADD3-AS1, SMC3, AL136368.1, ENSG00000288938, ACSL5, AL158212.5, ENSG00000233547, CASP7, PNLIPRP2, ENSG00000258114, SEC23IP, AL391425.1, FGFR2, TACC2, AC063960.2, RNU6-728P, IKZF5, ACADSB, ENSG00000232334, CHST15, FAM53B,
TEX36, LOC283038, EDRF1, EDRF1-DT, AL158835.2, C10orf90, PTPRE, LINC01163, MGMT, LOC124900609, FP565171.1, PPP2R2D, AL162274.1, BNIP3, LRRC27, STK32C, TUBGCP2, ZNF511, CALY, FUOM, MTG1, IFITM2, ENSG00000288681, LOC124906938, TMEM80,
GATD1, GATD1-DT, RPLP2, RNU6-1025P, AC068580.1, ENSG00000250644, LSP1, IGF2, CD81, ENSG00000276105, ENSG00000276494, PHLDA2, ART5, ENSG00000230593, MMP26, TRIM34, FHIP1B, CNGA4, HPX, MRPL17, ENSG00000254712, ZNF214, NLRP14, PPFIBP2, AC107884.2,
COX6CP5, STK33, AC091053.2, RPL27A, SNORA3A, DENND2B, TMEM41B, IPO7, ZNF143, ZNF143-AS1, LOC124902827, SWAP70, SBF2-AS1, AC011092.3, SBF2, AMPD3, CTR9, AC013549.3, AC013762.1, LINC02545, LINC02683, COPB1, PSMA1, ENSG00000256206, CYP2R1,
SOX6, PLEKHA7, ENSG00000290957, SAA4, HPS5, GTF2H1, UEVLD, NAV2-AS3, PRMT3, LINC01495, LOC105376588, RNA5SP338, ENSG00000254456, ANO3, BBOX1, CCDC34, LGR4, LGR4-AS1, BDNF, DCDC1, PAX6, ENSG00000281880, TCP11L1, HIPK3, CAT,
PDHX, APIP, SLC1A2, RAG1, RAG2, ALKBH3-AS1, AC087521.3, ENSG00000289990, MIR3160-1, MIR3160-2, F2, CSTPP1, PACSIN3, DDB2, SLC39A13, SLC39A13-AS1, CELF1, RN7SL652P, MTCH2, MIR3161, APLNR, SSRP1, SLC43A1, UBE2L6, CLP1,
OR9Q2, AP001652.1, FAM111A, AP002358.1, PATL1, MRPL16, MS4A6A, PTGDR2, CD5, VPS37C, VWCE, LOC105369329, MYRF-AS1, TMEM258, FEN1, MIR611, SCGB2A1, MTA2, INTS5, HNRNPUL2, HNRNPUL2-BSCL2, SLC22A10, SLC22A9, PLAAT5, PLAAT4,
ATL3, MARK2, OTUB1, MACROD1, FKBP2, LOC114841035, CATSPERZ, MEN1, MIR192, SNX15, ENSG00000270775, TM7SF2, AP003068.1, NEAT1, MIR612, ENSG00000289259, ENSG00000279243, AP000769.6, TALAM1, LTBP3, ZNRD2, ENSG00000260233, MAP3K11, PCNX3, RELA,
RELA-DT, RN7SL309P, EFEMP2, TSGA10IP, ENSG00000289560, BRMS1, DPP3, ENSG00000255517, ENSG00000256349, RBM4, TOP6BL, SPTBN2, PC, KDM2A, POLD4, AP003419.2, CLCF1, ENSG00000256514, AP003419.3, RPS6KB2, CORO1B, CDK2AP2, ENSG00000289343, ALDH3B1, CHKA,
ENSG00000255236, CCND1, LTO1, FADD, DHCR7, DHCR7-DT, NADSYN1, KRTAP5-7, KRTAP5-14P, RNF121, XNDC1N, XNDC1N-ZNF705EP-ALG1L9P, NUMA1, LRRC51, LRTOMT, CLPB, RNU6-672P, AP002761.4, P2RY6, ARHGEF17-AS1, PLEKHB1, MRPL48, COA4, UCP2, AP003717.4,
LOC100421622, ENSG00000256098, P4HA3, RNF169, SLCO2B1, RPS3, SNORD15A, AP002815.1, ENSG00000255280, MOGAT2, UVRAG, EMSY, EMSY-DT, AP001189.4, AP003119.1, TSKU, TSKU-AS1, AP003119.3, RSF1, AAMDC, ENSG00000255115, GAB2, RNU6-311P, RAB30, RAB30-DT,
ENSG00000255051, DLG2, LOC124902727, CREBZF, AP003128.1, CTSC, LOC101929174, TYR, NAALAD2, MED17, ENSG00000250519, IZUMO1R, C11orf97, AP002383.2, SESN3, FAM76B, CEP57, MAML2, CEP126, ANGPTL5, YAP1, RPS6P17, BIRC2, ENSG00000288833, TMEM123-DT,
MMP20, ENSG00000281655, RPL21P96, PDGFD, CASP4, CUL5, AP003307.1, ACAT1, AP002433.1, NPAT, EXPH5, DDX10, ENSG00000290078, POU2AF1, AP001781.1, DIXDC1, ENSG00000255286, DLAT, PIH1D2, NKAPD1, USP28, RBM7, C11orf71, ENSG00000255663, REXO2,
AP003174.1, APOA5, APOA1, CEP164, AP000892.1, FXYD2, TMPRSS13, JAML, ATP5MG, ENSG00000285827, AP001267.4, KMT2A, AP001267.2, DDX6, BCL9L, ENSG00000289124, RNF26, ARHGEF12, SORL1, SORL1-AS1, MIR100HG, HSPA8, AP000926.2, LOC124900305, VWA5A,
NRGN, ENSG00000255045, MSANTD2, ROBO4, HEPN1, HEPACAM, HYLS1, CDON, AP001893.3, TIRAP-AS1, ENSG00000289398, KCNJ1, RNU6-874P, TMEM45B, ENSG00000287426, ENSG00000289223, ENSG00000255535, ENSG00000254842, ENSG00000237612, LINC02730, ACAD8, THYN1, B3GAT1-DT, LINC02706, SLC6A12,
KDM5A, CCDC77, LOC105369595, NINJ2-AS1, RAD52, LINC00940, AC005344.1, ITFG2, ITFG2-AS1, ENSG00000258325, NRIP2, LOC124902860, TEAD4, AC125807.2, ENSG00000118976, CCND2, ENSG00000285901, TIGAR, FERRY3, RAD51AP1, ANO2, CD9, RN7SL391P, SCNN1A, VAMP1,
NCAPD2, MRPL51, NOP2, LPAR5, ING4, AC125494.1, ZNF384, ENSG00000289303, MLF2, ENO2, RBP5, CLSTN3, AC018653.3, PEX5, AC018653.1, RIMKLB, A2M, ENSG00000256720, ENSG00000256817, ENSG00000214826, ENSG00000256594, CLEC2D, CD69, AC091814.1, CLEC2B,
KLRF2, TMEM52B, KLRK1, KLRC4, ENSG00000255819, PRH2, TAS2R19, SMIM10L1, AC134349.1, ETV6, BCL2L14, MANSC1, GPRC5D-AS1, RPS26P46, FAM234B, LINC01559, RNA5SP353, LOC105369668, RNU6-491P, PLBD1-AS2, AC007655.1, ENSG00000255727, AC073651.1, PIK3C2G, AEBP2,
PYROXD1, RECQL, GOLT1B, SPX, ETNK1, ETNK1-DT, BCAT1, ENSG00000255921, LINC02909, DNAI7, ETFRF1, KRAS, AC087239.1, ENSG00000289928, AC019209.3, AC022509.4, ITPR2, INTS13, FGFR1OP2, REP15, AC009511.2, ENSG00000274075, PTHLH, CCDC91, AC022364.1,
ENSG00000202187, ERGIC2, IPO8, AC012673.1, DDX11, DDX11-AS1, LINC02387, ENSG00000256159, RPL31P50, ETFBKMT, ENSG00000256372, ENSG00000255760, RPLP2P4, AC048344.4, PKP2, ALG10B, KIF21A, ABCD2, LINC02471, PDZRN4, YAF2, PPHLN1, ZCRB1, ARID2, ENSG00000289229,
AC009464.1, SLC38A2-AS1, AMIGO2, PCED1B, PCED1B-AS1, LOC124900322, AC004241.4, HDAC7, AC121338.1, PFKM, ENSG00000279875, CCNT1, RND1, DRC2, RPL32P27, LMBR1L, BCDIN3D, COX14, AC074032.1, AC008147.1, LARP4, DIP2B, ATF1, AC008121.2, RNU6-1273P,
DAZAP2, ACVR1B, AC025259.1, KRT7-AS, ENSG00000241146, AC068888.2, IGFBP6, SOAT2, ENSG00000258074, SLC61A1, AAAS, PCBP2, TARBP2, MAP3K12, SMUG1, CBX5, ENSG00000289154, ENSG00000258086, AC079313.2, ENSG00000289854, GTSF1, AC027287.2, ENSG00000290754, RDH5, AC025162.2,
DGKA, CDK2, PMEL, AC025162.1, AC034102.8, RPS26, AC034102.3, ERBB3, RPL41, PAN2, IL23A, APOF, SPRYD4, NACA, LRP1-AS, R3HDM2, LOC124902947, LOC128125814, MBD6, OS9, TSPAN31, CDK4, MARCHF9, ATP23, LRIG3-DT,
MON2-AS1, AC084357.2, RASSF3-AS1, AC078962.3, LOC105369187, HMGA2, HELB, CAND1, IFNG-AS1, SNORA70G, RPL10P12, NUP107, LOC100507250, ENSG00000256678, ENSG00000289595, CPM, CPSF6, AC020656.1, FRS2, BEST3, ENSG00000289283, AC083809.1, FAABTP, TBC1D15, ATXN7L3B,
GLIPR1, ENSG00000258077, PHLDA1, ENSG00000257839, ZDHHC17, NAV3, SYT1, ENSG00000257191, AC027288.1, ENSG00000258048, METTL25, CCDC59, TMTC2, AC010201.1, ENSG00000139323, GALNT4, ENSG00000270344, ATP2B1, ATP2B1-AS1, LINC01619, LINC02391, ENSG00000205056, PLEKHG7, ENSG00000257512, UBE2N,
SOCS2, SOCS2-AS1, AC073655.1, CEP83, CEP83-DT, MIR7844, NDUFA12, NR2C1, ENSG00000289510, RNU6-735P, LINC02410, AMDHD1, CCDC38, ENSG00000257169, AC007513.1, ENSG00000258846, NEDD1, AC007656.1, RMST, LINC02453, TMPO-AS1, ENSG00000257489, GOLGA2P5, UTP20, ARL1,
AC063948.1, WASHC3, NUP37, PARPBP, ALDH1L2, WASHC4, APPL2, AC078874.1, RNU7-94P, POLR3B, RPL30P12, TMEM263-DT, AC078929.1, CRY1, PWP1, PRDM4-AS1, PRDM4, FICD, LINC01498, SELPLG, UNG, ACACB, FAM222A, TRPV4, TCHP,
AC084876.1, GIT2, IFT81, GPN3, FAM216A, PPTC7, PPP1CC, CCDC63, BRAP, ACAD10, MAPKAPK5, MAPKAPK5-AS1, ENSG00000292259, TMEM116, AC073575.2, NAA25, OAS2, AC089999.1, AC083806.3, FBXW8, LOC100506551, FBXO21, RFC5, VSIG10, BICDL1,
RNU4-2, RNU4-1, SPPL3, ENSG00000286493, HNF1A, HNF1A-AS1, OASL2P, P2RX7, RNF34, KDM2B, ENSG00000256742, ORAI1, ENSG00000286586, LINC01089, AC069503.3, PSMD9, ENSG00000256950, AC069503.4, ENSG00000252192, ZCCHC8, AC127002.2, RSRC2, KNTC1, AC027290.1, ENSG00000280138,
ENSG00000280381, MPHOSPH9, MTRFR, CDK2AP1, KMT5A, SNRNP35, AC145423.3, TMED2, ENSG00000247373, CCDC92, ZNF664, ENSG00000274874, ENSG00000279071, MIR5188, AACS, LINC00939, LINC02826, ENSG00000256128, SLC15A4, LINC02418, AC055717.2, ENSG00000279650, ENSG00000279581, ENSG00000279993, AC131009.2,
ENSG00000279283, EP400, AC137590.2, EP400P1, NOC4L, DDX51, ANKLE2, ENSG00000284679, EEF1AKMT1, XPO4, ENSG00000233780, RPSAP54, LATS2, SAP18, LOC124900339, SKA3, MRPL57, ENSG00000233405, ZDHHC20, TNFRSF19, RNY1P7, ENSG00000291041, NUP58, AL590787.1, LOC105370122,
AL160035.1, ENSG00000229609, GTF3A, CDX2, LINC00365, AL353648.1, ALOX5AP, TEX26-AS1, N4BP2L1, PDS5B, STARD13, AL627232.1, AL139383.1, ENSG00000288767, RFC3, AL161891.1, ENSG00000280431, NBEA, MAB21L1, SPART-AS1, SPART, SMAD9, ENSG00000279025, PROSER1, MRPS31,
KBTBD7, MORF4L1P4, MTRF1, NAA16, LOC105370174, ENSG00000230731, ENSG00000225727, SNORA31B, TPT1, ENSG00000170919, AL138963.4, ENSG00000229303, COG3, ZC3H13, CPB2-AS1, CPB2, AL359880.1, SUCLA2-AS1, NUDT15, MED4, LPAR6, RCBTB2, AL157813.1, ENSG00000287599, ENSG00000289900,
CAB39L, SETDB2, RCBTB1, SPRYD7, ENSG00000275559, RPS4XP16, INTS6-AS1, NEK3, MRPS31P5, VPS36, LINC01074, TRIM60P19, KLF5, AL353660.1, LINC00347, AL139230.1, TBC1D4, LMO7-AS1, LMO7, RPL7P44, FBXL3, MYCBP2-AS1, RNY3P7, SLAIN1, POU4F1,
RBM26, RBM26-AS1, NDFIP2, NDFIP2-AS1, AL158064.1, SPRY2, MIR4500, ENSG00000277640, ENSG00000289878, TGDS, UGGT2, AL353581.1, MBNL2, RAP2A, AL442067.3, IPO5, GPR183, ENSG00000280734, TM9SF2, ENSG00000203441, AL137139.2, TMTC4, BIVM, POGLUT2, BIVM-ERCC5,
ERCC5, LINC00343, AL138689.2, ENSG00000279157, ENSG00000236053, AL355974.1, NAXD, AL442128.2, ENSG00000290808, AL356740.3, F7, PROZ, PCID2, DCUN1D2, SLC9D1, AL442125.1, CDC16, CHAMP1, OR4K2, TTC5, AL356019.1, PARP2, AL355075.4, RPPH1, TEP1,
OSGEP, APEX1, PIP4P1, PNP, RNASE9, ENSG00000259060, RPS26P9, ANG, RNASE4, ENSG00000259171, NDRG2, AL161668.4, MIR6717, RPGRIP1, CHD8, TRAV13-2, TRAV14DV4, TRAV22, TRD-AS1, TRAJ54, TRAJ55, TRAJ31, TRAJ28, TRAJ27, ENSG00000259003,
ENSG00000259054, ABHD4, AC243965.2, PRMT5, PRMT5-DT, C14orf93, CDH24, LOC105370705, ACIN1, C14orf119, RNF212B, ENSG00000270433, ZFHX2, AL135999.3, ENSG00000258887, DCAF11, SDR39U1, ENSG00000258744, AL161663.2, LINC02293, LINC01551, ENSG00000203546, ARHGAP5, ENSG00000258655, SRP54,
ENSG00000258704, SEPTIN7P1, PSMA6, AL133163.2, ENSG00000289903, RNU6-1277P, LOC112268136, LOC100422334, SEC23A, SEC23A-AS1, TRAPPC6B, MIA2, FBXO33, AL442163.1, KLHL28, TOGARAM1, RN7SL1, LRR1, AL139099.2, KLHDC1, RN7SL3, ARF6, RN7SKP193, ATL1, PYGL,
RTRAF, PSMC6, DDHD1, DDHD1-DT, AL365295.1, LINC02331, MIR5580, ENSG00000285774, SOCS4, WDHD1, FBXO34, FBXO34-AS1, ENSG00000271484, AL355834.1, PSMA3, ENSG00000180189, LINC00216, PSMA3-AS1, TOMM20L, ENSG00000258658, LRRC9, AL133299.1, PCNX4, PCNX4-DT, PPM1A,
SIX1, SIX4, HIF1A, ENSG00000258777, HIF1A-AS3, RHOJ, WDR89, LOC105370532, ENSG00000270912, ESR2, AL161756.1, MTHFD1, ENSG00000234911, ZBTB25, ZBTB1, CHURC1-FNTB, CHURC1, GPX2, FNTB, ENSG00000214759, ATP6V1D, EIF2S1, ZFYVE26, ENSG00000289626, ACTN1,
DCAF5, SUSD6, SRSF5, COX16, AC004817.3, DCAF4, PSEN1, PAPLN, AC005280.1, RIOX1, ACOT1, ACOT6, RNU6-240P, MIDEAS, MIDEAS-AS1, PTGR2, ENSG00000258653, AC005520.5, ZNF410, ALDH6A1, LIN52, NPC2, ISCA2, YLPM1, NEK9,
AL049780.2, FOS, ENSG00000259687, ENSG00000243225, ENSG00000271656, AL136040.2, STON2, LINC00911, AL049775.2, RNU6-835P, GPR65, HISLA, TTC8, ENSG00000258990, FOXN3-AS1, NRDE2, ENSG00000275198, TTC7B-AS1, DGLUCY, PPP4R3A, SERPINA6, SERPINA1, SERPINA11, SERPINA5, AL049839.3,
SERPINA3, DICER1, DICER1-AS1, SYNE3, SYNE3-AS1, AL133467.2, LOC124903372, ENSG00000259084, ENSG00000275033, ENSG00000259059, RPL23AP10, ENSG00000258982, ENSG00000258504, AL157871.6, RTL1, MIR654, MIR300, MIR376B, MIR376A2, MIR376A1, LOC100128373, LOC124903387, DIO3OS, ENSG00000258404, LINC00239,
ENSG00000259013, MOK, ANKRD9, TRAF3, ENSG00000259515, EXOC3L4, TRMT61A, ENSG00000260285, TMEM179, LINC02280, ADSS1, TEDC1, ENSG00000254279, ENSG00000276141, ENSG00000290399, PDCD6IPP1, NIPA1, CYFIP1, SNRPN, ENSG00000214265, SNURF, UBE3A, GABRB3, OCA2, NSMCE3,
TJP1, AC022613.2, MTMR10, ENSG00000259720, CHRM5, AC009268.2, EMC4, SLC12A6, NANOGP8, AC078909.1, TMCO5A, SPRED1, ENSG00000175779, LOC105370777, FSIP1, LOC105370941, BUB1B, CCDC32, KNL1, RAD51, RAD51-AS1, RMDN3, GCHFR, C15orf62, RHOV,
ENSG00000274798, INO80, EXD1, CHP1, RTF1, EHD4-AS1, EHD4, PLA2G4E-AS1, TMEM87A, GANC, ENSG00000260571, SNAP23, MFAP1, EIF3J, EIF3J-DT, TRIM69, SORD, SHF, AC051619.8, SLC28A2-AS1, AC051619.11, SQOR, LOC105370802, CEP152, ENSG00000259700,
COPS2, ENSG00000259467, SLC27A2, USP8, RNA5SP395, MIR7973-1, MIR7973-2, AC023906.3, ONECUT1, LOC107983981, ENSG00000259301, ENSG00000280362, RSL24D1, MIR628, NEDD4, RFX7, LINC00926, POLR2M, AC084781.1, MINDY2, MINDY2-DT, SLTM, ENSG00000288745, ENSG00000259750, FAM81A,
GCNT3, BNIP2, ENSG00000240163, RORA, AC009560.1, AC103740.2, ENSG00000259498, AC087612.1, USP3, DAPK2-AS1, PPIB, PCLAF, ENSG00000259316, ZNF609, OAZ2, SLC51B, HACD3, AC011939.2, ENSG00000289992, MAP2K1, ZWILCH, RPL4, LINC01169, SMAD6, SMAD3,
SMAD3-AS1, RNU6-1, PIAS1, CLN6, CORO2B, MIR629, TLE3, RNU6-745P, AC026583.1, AC048383.1, LINC02204, AC009269.5, THSD4, CT62, MYO9A, SENP8, ENSG00000243568, ARIH1, ENSG00000261423, NEO1, NPTN, PML, PRMT2IP, AC105137.2, LOC101929408,
LINGO1-AS1, ENSG00000214646, ENSG00000290666, ENSG00000259322, IREB2, ENSG00000259474, PSMA4, CHRNA5, RPL18P11, CTSH, TMED3, ENSG00000288592, ABHD17C, IL16, STARD5, LOC105370921, ENSG00000289704, UBE2Q2P2, RPS17, ENSG00000278013, ENSG00000284803, ZSCAN2, ZNF592, AC012291.2, PDE8A,
ENSG00000291212, DET1, ENSG00000173867, AEN, MFGE8, ABHD2, AC013565.3, ENSG00000259699, LOC124903574, FANCI, POLG, POLG-DT, RN7SL346P, SEMA4B, GDPGP1, CIB1, ENSG00000284626, AC103739.1, LOC124903590, UNC45A, HDDC3, RCCD1, ENSG00000258384, ENSG00000272888, ENSG00000289017,
MCTP2, ENSG00000259702, AC012409.1, NR2F2, NR2F2-AS1, MIR1469, AC087477.5, ENSG00000259664, ARRDC4, ENSG00000259424, LUNAR1, TTC23, LRRC28, ENSG00000279846, MEF2A, SPATA41, RNU6-181P, ENSG00000259579, ENSG00000279588, PCSK6, PCSK6-AS1, LOC124903567, ENSG00000259695, DDX11L10, MPG,
NPRL3, LUC7L, RAB11FIP3, AL023881.1, ENSG00000230428, CAPN15, ENSG00000277142, ENSG00000259910, UBE2I, AC120498.9, PERCC1, TELO2, JPT2, NUBP2, SPSB3, IGFALS, NDUFB10, SNORA10, NTHL1, TSC2, TRAF7, SNORD60, SNHG19, ENSG00000281010, MLST8,
RNPS1, ENSG00000260778, AC106820.4, ATP6V0C, ENSG00000259784, PRSS33, ZG16B, ENSG00000289222, AC004233.1, AC004233.2, TNFRSF12A, CLDN6, MMP25, AC108134.2, AJ003147.1, OR1F1, AC025283.2, ADCY9, LOC105371062, GLIS2, PAM16, VASN, AC012676.3, HMOX2, NMRAL1,
CDIP1, UBALD1, DNAAF8, ANKS3, SEPTIN12, SMIM22, UBN1, GLYR1, SEC14L5, ALG1, NAGPA, ENSG00000287340, TMEM114, METTL22, ENSG00000140650, TMEM186, LITAFD, CIITA, PRM3, LOC124900380, ZC3H7A, AC010654.1, GSPT1, TNFRSF17, SNX29,
NPIPB2, ENSG00000259899, ENSG00000262801, ENSG00000262097, MIR193B, BFAR, PLA2G10BP, ABCC6P2, ENSG00000290943, BMERB1, NDE1, MARF1, MIR484, AC026401.2, CEP20, ABCC6, AC136624.1, AC009152.3, COQ7, COQ7-DT, LOC124903658, SYT17, CCP110, GP2, UMOD,
ACSM5, ACSM2A, ENSG00000280306, THUMPD1, ACSM3, REXO5, ERI2, LYRM1, DCUN1D3, ABCA15P, ENSG00000283421, MIR3680-1, ENSG00000260395, EEF2K, CDR2, CDR2-DT, USP31, COG7, LOC124903667, ARHGAP17, AQP8, ZKSCAN2, ZKSCAN2-DT, IL4R, AC106739.1,
SGF29, AC020765.2, SULT1A2, ATXN2L, AC145285.3, CD19, ENSG00000291188, ENSG00000284685, AC009093.6, ENSG00000205534, ENSG00000279583, MIR3680-2, QPRT, SEZ6L2, KCTD13, ENSG00000247735, TMEM219, TAOK2, LOC112694756, ALDOA, AC093512.1, ENSG00000273724, SMG1P5, TBC1D10B, DCTPP1,
SEPHS2, ITGAL, AC116348.3, ZNF764, ZNF688, AC002310.2, PHKG2, BCL7C, AC135048.2, FBXL19, FBXL19-AS1, AC135050.3, VKORC1, ENSG00000255439, BCKDK, KAT8, AC135050.5, ARMC5, AC026471.1, TGFB1I1, ENSG00000280132, ENSG00000260472, AC074050.2, CLUHP3, ENSG00000259874,
ORC6, MYLK3, ENSG00000260782, HDIP1, DNAJA2, DNAJA2-DT, ABCC11, AC026470.3, N4BP1, ENSG00000289119, RPL34P29, CNEP1R1, AC007610.2, AC007610.5, MIR6771, NKD1, AC009166.3, SOD1P2, AC009166.1, SALL1, LOC105371256, ENSG00000261047, LOC107984901, CHD9NB, CHD9,
RPGRIP1L, FTO, ENSG00000280392, IRX3, ENSG00000278928, ENSG00000228695, CES1P1, CES1, MT1F, HERPUD1, PSME3IP1, PLLP, CX3CL1, ADGRG3, AC018552.2, KIFC3, LOC388282, RNU6-20P, USB1, ZNF319, MMP15, SETD6, ENSG00000289004, AC012325.1, ENSG00000246898,
ENSG00000260851, TK2, CKLF, CKLF-CMTM1, ENSG00000288854, CES3, CBFB, PHAF1, TRADD, FBXL8, NOL3, E2F4, ATP6V0D1, ATP6V0D1-DT, RIPOR1, AC027682.6, AC027682.4, ACD, PARD6A, ENKD1, C16orf86, PSKH1, LCAT, AC020978.3, MIR6773
